Organism: Drosophila melanogaster
Source: FlyEnrichr library GO Biological Process GeneRIF Predicted zscore
Set type: genes predicted for the term from their co-expression with genes already linked to it

Genes (56):
18w, Act5C, bowl, Cad99C, Chro, ci, CtBP, Dlish, ds, dx, ec, ed, Egfr, en, Fas3, fj, fra, ft, fz, fz2, Gli, grh, heph, ihog, Ino80,
Inx2, Inx3, jing, kkv, kug, Lam, mirr, mth, N, nkd, Nrx-IV, ogre, PlexB, pod1, pon, Psi, ptc, pzg, robo2, rols, rump, sas, sdk, shg, sinu,
tkv, Tollo, trn, uif, wg, Wnt5

Gene set: carbohydrate transmembrane transport (GO:0034219)
